TG(14:1(9Z)/18:3(9Z,12Z,15Z)/18:4(6Z,9Z,12Z,15Z))
Homo sapiens, Harmonizome dataset HMDB Metabolites of Enzymes

Link: http://www.hmdb.ca/metabolites/HMDB48270
Set type: metabolite
Association: protein-metabolite associations by manual literature curation
Measurement: association by literature curation

Genes (34):
APOA1, APOA4, APOA5, APOB, APOC3, APOE, CD36, CEL, CES1, CETP, CPT1A, CPT1B, CPT2, DGAT1, DGAT2, LIPA, LIPC, LIPE, LIPF, LIPG, LPL, MGLL, MOGAT1, MOGAT2, MOGAT3,
MTTP, P4HB, PLB1, PNLIP, PNLIPRP1, PNLIPRP2, PNPLA3, PNPLA4, SLC27A1
